# Cadherin, N-terminal

Organism: Homo sapiens
Source: Harmonizome dataset InterPro Predicted Protein Domain Annotations
Set type: protein domain
Association: protein-protein domain associations by sequence similarity to domain signatures
Measurement: association by computational motif search

Genes (64):
- PCDH1 (protocadherin 1)
- PCDH10 (protocadherin 10)
- PCDH11X (protocadherin 11 X-linked)
- PCDH11Y (protocadherin 11 Y-linked)
- PCDH12 (protocadherin 12)
- PCDH17 (protocadherin 17)
- PCDH18 (protocadherin 18)
- PCDH19 (protocadherin 19)
- PCDH7 (protocadherin 7)
- PCDH8 (protocadherin 8)
- PCDH9 (protocadherin 9)
- PCDHA1 (protocadherin alpha 1)
- PCDHA10 (protocadherin alpha 10)
- PCDHA11 (protocadherin alpha 11)
- PCDHA12 (protocadherin alpha 12)
- PCDHA13 (protocadherin alpha 13)
- PCDHA2 (protocadherin alpha 2)
- PCDHA3 (protocadherin alpha 3)
- PCDHA4 (protocadherin alpha 4)
- PCDHA5 (protocadherin alpha 5)
- PCDHA6 (protocadherin alpha 6)
- PCDHA7 (protocadherin alpha 7)
- PCDHA8 (protocadherin alpha 8)
- PCDHA9 (protocadherin alpha 9)
- PCDHAC1 (protocadherin alpha subfamily C, 1)
- PCDHAC2 (protocadherin alpha subfamily C, 2)
- PCDHB1 (protocadherin beta 1)
- PCDHB10 (protocadherin beta 10)
- PCDHB11 (protocadherin beta 11)
- PCDHB12 (protocadherin beta 12)
- PCDHB13 (protocadherin beta 13)
- PCDHB14 (protocadherin beta 14)
- PCDHB15 (protocadherin beta 15)
- PCDHB16 (protocadherin beta 16)
- PCDHB2 (protocadherin beta 2)
- PCDHB3 (protocadherin beta 3)
- PCDHB4 (protocadherin beta 4)
- PCDHB5 (protocadherin beta 5)
- PCDHB6 (protocadherin beta 6)
- PCDHB7 (protocadherin beta 7)
- PCDHB8 (protocadherin beta 8)
- PCDHB9 (protocadherin beta 9)
- PCDHGA1 (protocadherin gamma subfamily A, 1)
- PCDHGA10 (protocadherin gamma subfamily A, 10)
- PCDHGA11 (protocadherin gamma subfamily A, 11)
- PCDHGA12 (protocadherin gamma subfamily A, 12)
- PCDHGA2 (protocadherin gamma subfamily A, 2)
- PCDHGA3 (protocadherin gamma subfamily A, 3)
- PCDHGA4 (protocadherin gamma subfamily A, 4)
- PCDHGA5 (protocadherin gamma subfamily A, 5)
- PCDHGA6 (protocadherin gamma subfamily A, 6)
- PCDHGA7 (protocadherin gamma subfamily A, 7)
- PCDHGA8 (protocadherin gamma subfamily A, 8)
- PCDHGA9 (protocadherin gamma subfamily A, 9)
- PCDHGB1 (protocadherin gamma subfamily B, 1)
- PCDHGB2 (protocadherin gamma subfamily B, 2)
- PCDHGB3 (protocadherin gamma subfamily B, 3)
- PCDHGB4 (protocadherin gamma subfamily B, 4)
- PCDHGB5 (protocadherin gamma subfamily B, 5)
- PCDHGB6 (protocadherin gamma subfamily B, 6)
- PCDHGB7 (protocadherin gamma subfamily B, 7)
- PCDHGC3 (protocadherin gamma subfamily C, 3)
- PCDHGC4 (protocadherin gamma subfamily C, 4)
- PCDHGC5 (protocadherin gamma subfamily C, 5)

Link: https://www.ebi.ac.uk/interpro/entry/IPR013164
